# porokeratosis 3, disseminated superficial actinic type

Organism: Homo sapiens
Source: GenCC gene-disease validity submissions

Genes (1):
- MVK (mevalonate kinase): strong (autosomal dominant, Labcorp Genetics (formerly Invitae)) PMID:16835861 PMID:17105862; definitive (autosomal dominant, G2P) PMID:24781643 PMID:25059119

Identifier: MONDO:0008293
